Femoral retroversion
Homo sapiens, Human Phenotype Ontology gene annotations

An abnormal backward rotation of the hip relative to the knee such that the hips are externally rotated with the foot pointed outward instead of straight ahead (out-toeing).

Identifier: HP:0008796
Synonyms: Decreased femoral torsion; Externally rotated hips
Parent terms: is a Abnormal femoral torsion

Genes with this phenotype in their diseases (4):
- ACTB (actin beta): Developmental malformations-deafness-dystonia syndrome (ORPHA:79107, very frequent); developmental malformations-deafness-dystonia syndrome (OMIM:607371, 2/2)
- CRTAP (cartilage associated protein): osteogenesis imperfecta type 7 (OMIM:610682)
- P3H1 (prolyl 3-hydroxylase 1): osteogenesis imperfecta type 8 (OMIM:610915, 1/5)
- PI4KA (phosphatidylinositol 4-kinase alpha): polymicrogyria, perisylvian, with cerebellar hypoplasia and arthrogryposis (OMIM:616531, 3/3)
